microRNA set: Itch
Species: Mus musculus
Database: miEAA, NPInter mature

microRNAs (16):
mmu-miR-106a-5p mmu-miR-106b-3p mmu-miR-155-5p mmu-miR-17-3p mmu-miR-1839-3p mmu-miR-192-5p mmu-miR-20a-3p mmu-miR-20b-3p mmu-miR-215-5p mmu-miR-27a-3p mmu-miR-27b-3p mmu-miR-291b-3p mmu-miR-370-3p mmu-miR-493-3p mmu-miR-6383 mmu-miR-93-3p
